tryptophanyl-tRNA aminoacylation
Bos taurus, Gene Ontology annotations

The process of coupling tryptophan to tryptophanyl-tRNA, catalyzed by tryptophanyl-tRNA synthetase. The tryptophanyl-tRNA synthetase is a class-I synthetase. The activated amino acid is transferred to the 2'-OH group of a tryptophan-accetping tRNA. The 2'-O-aminoacyl-tRNA will ultimately migrate to the 3' position via transesterification.

Identifier: GO:0006436
Parent terms: is a tRNA aminoacylation for protein translation
Child terms with annotated genes: mitochondrial tryptophanyl-tRNA aminoacylation (1)
Aspect: biological process
Evidence codes: IBA biological aspect of ancestor; IEA electronic annotation

Genes annotated directly (2):
- WARS2 (tryptophanyl tRNA synthetase 2, mitochondrial): involved in, IEA
- WARS1 (tryptophanyl-tRNA synthetase 1): involved in, IEA; IBA
